Organism: Homo sapiens
Source: Enrichr library Orphanet Augmented 2021
Set type: genes associated with a disease
Resource: http://www.orphadata.org/

Genes (102):
PTPN6 FAM110A RAB19 LSR KDF1 LARGE2 MPZL3 ABHD14B DENND2D ARHGAP45 CIB1 AMN TMEM191A HDHD3 ARHGAP27 RPS6KA1 RNF43 LRG1 ACY3 TMEM102 ELMO3 PCP2 TRIM14 ARRDC1 ANXA9
PSME1 VAMP8 TSTD1 SLC17A3 SLC17A1 TMEM238 ADGRG5 AQP3 CDK2AP2 SLC34A1 ICAM3 NBEAL2 PDZK1IP1 TKFC LMNTD2 ACAA1 SLC67A1 PRR13 CRYBG2 STXBP2 ST14 RASSF7 RGS14 TSEN54 CSK
SLC25A39 ZDHHC12 SCAMP2 SYNGR2 CYP4F3 GGT1 LLGL2 NLRP6 SUSD3 DENND1C ESPN TNK1 SIGIRR UNC13D DCAF11 FGD3 CDC42BPG CIMAP2 SLC16A13 F11R STARD10 CYP4F22 ANO9 F12 DIAPH1
CTDSP1 PSD4 TJP3 AP1G2 EPHA1 TTC22 OCEL1 FBP1 CLDN9 BICDL1 PRKD2 CRB3 CYP4F2 TMC6 PPP1CA GCHFR EEIG1 PGLYRP2 RNF167 DEF6 SYTL1 SLC27A2 UNC5CL NHERF1 SPINT1
LIME1 MSRB1

Gene set: Dominant hypophosphatemia with nephrolithiasis or osteoporosis ORPHA:244305
